microRNA set: HMGN4
Species: Homo sapiens
Database: miEAA, NPInter mature

microRNAs (16):
- hsa-miR-2052
- hsa-miR-505-3p
- hsa-miR-190a-5p
- hsa-miR-615-3p
- hsa-miR-190b-5p
- hsa-miR-3138
- hsa-miR-2114-3p
- hsa-miR-224-3p
- hsa-miR-373-3p
- hsa-miR-363-3p
- hsa-miR-802
- hsa-miR-556-3p
- hsa-miR-135a-5p
- hsa-miR-493-3p
- hsa-miR-616-3p
- hsa-miR-135b-3p
